Organism: Mus musculus
Source: Alliance of Genome Resources curated wild-type expression
Aspect: anatomical structure

Genes expressed here (228):
- Myo15b: (TS23, RNA in situ)
- Slc4a11: (TS26, RNA in situ)
- Slc25a5: (TS26, RNA in situ)
- Pdha1: (TS26, RNA in situ)
- Sort1: (TS26, RNA in situ)
- Slc13a1: (TS26, RNA in situ)
- Lhx1: (TS23, RNA in situ); (TS25, RNA in situ); 1 more
- Ca4: (TS26, RNA in situ)
- Slc18a1: (TS26, RNA in situ)
- Slc13a3: (TS26, RNA in situ)
- Adamts5: (TS23, RNA in situ)
- Hnf4a: (TS23, RNA in situ)
- Slc3a1: (TS26, RNA in situ)
- Adgra3: (TS26, RNA in situ)
- Slc2a2: (TS26, RNA in situ)
- Rela: (TS27, RNA in situ)
- Slc6a13: (TS23, RNA in situ); (TS26, RNA in situ)
- Ezr: (TS26, RNA in situ)
- Gm3134: (TS23, RNA in situ)
- Tfap2b: (TS23, RNA in situ); (TS27, RNA in situ)
- Glul: (TS26, RNA in situ)
- Retreg1 (reticulophagy regulator 1): (TS26, RNA in situ)
- Ly6a (lymphocyte antigen 6 family member A): (TS26, RNA in situ)
- Acadm: (TS26, RNA in situ)
- Jag1: (TS23, RNA in situ)
- Myc: (TS23, RNA in situ)
- Slc22a19: (TS26, RNA in situ)
- Clcnkb (chloride channel, voltage-sensitive Kb): (TS26, RNA in situ)
- Lig1: (TS26, RNA in situ)
- Slc6a15: (TS26, RNA in situ)
- Glyctk: (TS23, RNA in situ)
- Hmga1b: (TS26, RNA in situ)
- Eps8l2: (TS26, RNA in situ)
- Acaa2: (TS26, RNA in situ)
- Esrra: (TS23, RNA in situ)
- Idh1: (TS26, RNA in situ)
- Ugt2b34: (TS26, RNA in situ)
- Slc41a2: (TS26, RNA in situ)
- Slc7a9: (TS26, RNA in situ)
- Clcn5: (TS26, RNA in situ)
- Nr1h4: (TS23, RNA in situ)
- Gpd1: (TS23, RNA in situ)
- Gpc3: (TS23, RNA in situ)
- Slc7a13: (TS26, RNA in situ)
- Gprc5c: (TS26, RNA in situ)
- Pcsk9: (TS23, RNA in situ)
- Por: (TS26, RNA in situ)
- Dab2: (TS26, RNA in situ)
- Heyl: (TS23, RNA in situ)
- Susd2: (TS23, RNA in situ)
- Wfdc2 (WAP four-disulfide core domain 2): (TS23, RNA in situ)
- Cycs (cytochrome c, somatic): (TS26, RNA in situ)
- Emx2: (TS23, RNA in situ)
- Slc22a13: (TS26, RNA in situ)
- Uqcrc1: (TS26, RNA in situ)
- Sostdc1 (sclerostin domain containing 1): (TS26, RNA in situ)
- Extl3: (TS26, RNA in situ)
- Aadat: (TS26, RNA in situ)
- Aldoa: (TS26, RNA in situ)
- Ctnnd1: (TS26, RNA in situ)
- Clrn3: (TS26, RNA in situ)
- Slc38a3: (TS26, RNA in situ)
- Slc52a3: (TS23, RNA in situ)
- Etv4: (TS23, RNA in situ)
- Anpep: (TS26, RNA in situ)
- Tinag: (TS26, RNA in situ)
- Sorl1: (TS26, RNA in situ)
- Glud1: (TS26, RNA in situ)
- Cpt1a (carnitine palmitoyltransferase 1a, liver): (TS26, RNA in situ)
- Ugt1a6b: (TS26, RNA in situ)
- Tmem176a: (TS26, RNA in situ)
- Aadac (arylacetamide deacetylase): (TS26, RNA in situ); (TS23, RNA in situ)
- Bsnd: (TS26, RNA in situ)
- Pou3f3: (TS27, RNA in situ); (TS23, RNA in situ)
- Ctsb: (TS23, RNA in situ)
- Rcc1: (TS26, RNA in situ)
- Aqp11: (TS26, RNA in situ); (TS23, RNA in situ)
- Plau: (TS26, RNA in situ)
- Fabp3: (TS26, RNA in situ)
- Susd3: (TS23, RNA in situ)
- Aqp1 (aquaporin 1): (TS23, immunohistochemistry); (TS25, immunohistochemistry) PMID:18618131
- Fxyd2 (FXYD domain-containing ion transport regulator 2): (TS26, RNA in situ)
- Prdx1: (TS26, RNA in situ)
- Idh3a: (TS26, RNA in situ)
- Folr1: (TS26, RNA in situ)
- Aldh4a1: (TS26, RNA in situ)
- Dll1: (TS23, RNA in situ); (TS27, RNA in situ)
- Slc6a20b (solute carrier family 6 (neurotransmitter transporter), member 20B): (TS26, RNA in situ)
- Pax8: (TS23, RNA in situ)
- Slc4a4: (TS26, RNA in situ)
- Aldh1a2: (TS26, RNA in situ)
- Negr1: (TS26, RNA in situ)
- Me3: (TS23, RNA in situ)
- Zbtb7a: (TS27, RNA in situ)
- Apom: (TS23, RNA in situ)
- Slc16a12: (TS26, RNA in situ)
- Aldob: (TS26, RNA in situ)
- Serpina1c: (TS26, RNA in situ)
- Slc6a18: (TS26, RNA in situ)
- Ltbp1: (TS23, RNA in situ)
- 0610005C13Rik: (TS23, RNA in situ)
- Lamc1: (TS26, RNA in situ)
- Syne4: (TS26, RNA in situ)
- Gm2a: (TS26, RNA in situ)
- Slc16a7: (TS26, RNA in situ)
- Id4: (TS27, RNA in situ)
- Eps8: (TS26, RNA in situ)
- Clcnka (chloride channel, voltage-sensitive Ka): (TS26, RNA in situ)
- Trmt10c: (TS26, RNA in situ)
- Mt1 (metallothionein 1): (TS26, RNA in situ)
- Akr1c6: (TS26, RNA in situ)
- Tesc: (TS23, RNA in situ)
- Cldn2: (TS26, RNA in situ)
- Cldn19: (TS26, RNA in situ)
- Satb2: (TS27, RNA in situ)
- Cdh1 (cadherin 1): (TS26, RNA in situ)
- Hnf1b: (TS23, RNA in situ); (TS27, RNA in situ)
- Enpp2: (TS26, RNA in situ)
- Cldn1: (TS26, RNA in situ)
- Ttr: (TS26, RNA in situ)
- Lrp2: (TS26, RNA in situ)
- Afp: (TS26, RNA in situ)
- Kank1: (TS26, RNA in situ)
- Cdh6: (TS23, RNA in situ); (TS26, RNA in situ)
- Fggy: (TS26, RNA in situ)
- Hoxa13: (TS26, RNA in situ)
- Slc25a3: (TS26, RNA in situ)
- Dcdc2a: (TS26, RNA in situ)
- Slc22a1: (TS26, RNA in situ)
- Unc5cl: (TS23, RNA in situ)
- Slc47a1: (TS26, RNA in situ)
- Gss: (TS26, RNA in situ)
- Adamts16: (TS26, RNA in situ)
- Rbm47: (TS26, RNA in situ)
- Ppm1l: (TS26, RNA in situ)
- Arf6: (TS23, RNA in situ) PMID:21069828
- Hsd3b5: (TS26, RNA in situ)
- P3h2: (TS26, RNA in situ)
- Cgref1: (TS23, RNA in situ)
- Mif: (TS26, RNA in situ)
- Lamb1: (TS26, RNA in situ)
- Slc33a1: (TS26, RNA in situ)
- Ano1: (TS23, RNA in situ)
- Irx3 (Iroquois related homeobox 3): (TS26, RNA in situ) PMID:17875669
- Gpx6: (TS26, RNA in situ)
- Cideb: (TS23, RNA in situ)
- Hipk2: (TS26, RNA in situ)
- Gpr176: (TS23, RNA in situ)
- Gpi1 (glucose-6-phosphate isomerase 1): (TS26, RNA in situ)
- Irx2: (TS26, RNA in situ) PMID:17875669
- Arhgap24: (TS26, RNA in situ)
- Pipox: (TS23, RNA in situ)
- Papss2: (TS23, RNA in situ)
- Pter: (TS26, RNA in situ)
- Sult1d1: (TS23, RNA in situ)
- Tpi1: (TS26, RNA in situ)
- Sigirr: (TS23, RNA in situ)
- Slc5a1: (TS26, RNA in situ)
- Nudt19: (TS26, RNA in situ)
- Gcsh (glycine cleavage system protein H (aminomethyl carrier)): (TS26, RNA in situ)
- Irx1: (TS26, RNA in situ) PMID:17875669; (TS23, RNA in situ)
- Pcbd1: (TS26, RNA in situ)
- Slc12a1: (TS23, immunohistochemistry) PMID:29596840; (TS24, immunohistochemistry) PMID:29596840; 1 more
- Gsr: (TS26, RNA in situ)
- Hmga1: (TS26, RNA in situ)
- Slc35b1: (TS26, RNA in situ)
- Ace2: (TS26, RNA in situ)
- Casp4: (TS23, RNA in situ)
- Atp1b1: (TS26, RNA in situ)
- Wscd1: (TS26, RNA in situ)
- Dlst: (TS26, RNA in situ)
- Ccdc198: (TS26, RNA in situ)
- Hoxa10: (TS23, RNA in situ)
- Id2: (TS27, RNA in situ); (TS23, RNA in situ)
- Got2: (TS26, RNA in situ)
- Pamr1 (peptidase domain containing associated with muscle regeneration 1): (TS26, RNA in situ)
- Slc22a12: (TS26, RNA in situ)
- Sema5a: (TS23, RNA in situ)
- Mdh1: (TS26, RNA in situ)
- Slc9a3: (TS26, RNA in situ)
- Sema3c: (TS26, RNA in situ)
- Vil1: (TS26, RNA in situ)
- Zfp7 (zinc finger protein 7): (TS26, RNA in situ)
- Sim1: (TS26, RNA in situ)
- Mecom: (TS26, RNA in situ)
- Ldha: (TS26, RNA in situ)
- Slc19a1: (TS26, RNA in situ)
- Acat2: (TS26, RNA in situ)
- Slc27a2: (TS26, RNA in situ)
- App: (TS26, RNA in situ)
- Sdhd: (TS26, RNA in situ)
- Aldh9a1: (TS26, RNA in situ)
- Slco1a6: (TS26, RNA in situ)
- Ube4b: (TS26, RNA in situ)
- Igsf5: (TS26, RNA in situ)
- Ccnd1: (TS23, RNA in situ)
- Tnnc1: (TS26, RNA in situ)
- Cpb2: (TS23, RNA in situ)
- Ttc36: (TS23, RNA in situ)
- Cldn8: (TS23, RNA in situ)
- Slc9a2: (TS26, RNA in situ)
- Kcnj16: (TS26, RNA in situ)
- Mxi1 (MAX interactor 1, dimerization protein): (TS23, RNA in situ)
- Ccdc86: (TS23, RNA in situ)
- Aktip: (TS26, RNA in situ)
- Slc14a2: (TS26, RNA in situ)
- Cldn6: (TS23, RNA in situ)
- Cldn10: (TS26, RNA in situ)
- Spp1: (TS23, immunohistochemistry)
- Adk: (TS26, RNA in situ)
- Dld: (TS26, RNA in situ)
- Krt7: (TS26, RNA in situ)
- Acaa1b: (TS23, RNA in situ)
- Slc22a2: (TS26, RNA in situ)
- Sall1: (TS23, RNA in situ)
- Kcnj1: (TS23, RNA in situ); (TS26, RNA in situ)
- Slc34a1: (TS26, RNA in situ)
- Slc43a2: (TS26, RNA in situ)
- Tes: (TS23, RNA in situ)
- Slc25a30: (TS26, RNA in situ)
- Osr2: (TS23, RNA in situ)
- Steap2: (TS26, RNA in situ)
- Lama1: (TS26, RNA in situ)
- Elavl1 (ELAV like RNA binding protein 1): (TS23, RNA in situ)
- Afm: (TS26, RNA in situ)
- Slc39a8 (solute carrier family 39 (metal ion transporter), member 8): (TS26, RNA in situ)
- Slc5a3: (TS26, RNA in situ)
- Gsta4: (TS26, RNA in situ)

Structure: anlage of loop of Henle of cortical renal tubule
Identifier: EMAPA:31281
Parent terms: part of cortical renal tubule; part of cortical renal tubule of capillary loop nephron group
